# Role of Calcineurin-dependent NFAT signaling in lymphocytes

Organism: Rattus norvegicus
Source: NCI-Nature Pathway Interaction Database, Enrichment Map gene sets
Note: members projected from human orthologs

Genes (46):
- Cabin1 (calcineurin binding protein 1)
- Mapk9 (mitogen-activated protein kinase 9)
- Xpo1 (exportin 1)
- Prkcb (protein kinase C, beta)
- Ywhag (tyrosine 3-monooxygenase/tryptophan 5-monooxygenase activation protein, gamma)
- Prkca (protein kinase C, alpha)
- Prkcg (protein kinase C, gamma)
- Casp3 (caspase 3)
- Ywhah (tyrosine 3-monooxygenase/tryptophan 5-monooxygenase activation protein, eta)
- Bad (BCL2-associated agonist of cell death)
- Prkce (protein kinase C, epsilon)
- Prkcd (protein kinase C, delta)
- Map3k8 (mitogen-activated protein kinase kinase kinase 8)
- Mapk8 (mitogen-activated protein kinase 8)
- Bcl2 (BCL2, apoptosis regulator)
- Prkcq (protein kinase C, theta)
- Bax (BCL2 associated X, apoptosis regulator)
- Csnk1a1 (casein kinase 1, alpha 1)
- Camk4 (calcium/calmodulin-dependent protein kinase IV)
- Prkaca (protein kinase cAMP-activated catalytic subunit alpha)
- Mapk3 (mitogen activated protein kinase 3)
- Fkbp1a (FKBP prolyl isomerase 1A)
- Sfn (stratifin)
- Chp1 (calcineurin-like EF-hand protein 1)
- Pim1 (Pim-1 proto-oncogene, serine/threonine kinase)
- Bcl2l1 (Bcl2-like 1)
- Kpna2 (karyopherin subunit alpha 2)
- Ywhae (tyrosine 3-monooxygenase/tryptophan 5-monooxygenase activation protein, epsilon)
- Crebbp (CREB binding lysine acetyltransferase)
- Rcan2 (regulator of calcineurin 2)
- Kpnb1 (karyopherin subunit beta 1)
- Gsk3b (glycogen synthase kinase 3 beta)
- Nfatc3 (nuclear factor of activated T-cells 3)
- Ywhab (tyrosine 3-monooxygenase/tryptophan 5-monooxygenase activation protein, beta)
- Mapk14 (mitogen activated protein kinase 14)
- Csnk2a1 (casein kinase 2 alpha 1)
- Prkcz (protein kinase C, zeta)
- Akap5 (A-kinase anchoring protein 5)
- Map3k1 (mitogen-activated protein kinase kinase kinase 1)
- Nup214 (nucleoporin 214)
- Ran (RAN, member RAS oncogene family)
- Prkch (protein kinase C, eta)
- Fkbp8 (FKBP prolyl isomerase 8)
- Ywhaz (tyrosine 3-monooxygenase/tryptophan 5-monooxygenase activation protein, zeta)
- Nr4a1 (nuclear receptor subfamily 4, group A, member 1)
- Mef2d (myocyte enhancer factor 2D)
